Gene set: Atrophodermia vermiculata
Species: Homo sapiens
Database: Enrichr library Rare Diseases AutoRIF Gene Lists
Set type: genes associated with a disease
Resource: https://amp.pharm.mssm.edu/geneshot/

Genes (16):
SOS1 INA DCN FGFR2 ABCA12 BRAF BCR EGFR LAT LRP1 FLG ANG BTG1 CD4 ITCH MOS
